PMC9379982-mmc2.xlsx-Up-regulated genes-Gene Symbol
Homo sapiens, Enrichr library Rummagene signatures

Study: PMC9379982
Set type: gene sets mined from supplementary tables of open-access papers
Resource: https://rummagene.com/

Labelled up (1297):
AARD, ABAT, ABCA3, ABCD1, ACBD3, ACOT1, ACOT2, ACTA2, ACTG2, ACTN1, ACTR3, ACTR3B, ACVR1B, ADAM19, ADAM23, ADAM9, ADAMTS12, ADAMTS7, ADAMTSL5, ADARB1, ADCY6, ADIPOR1, ADRA1B, ADRA1D, ADSL,
AFAP1, AGFG2, AGRN, AHCYL1, AK3, AK4, AK4P3, AKAP6, AKIRIN1, AKIRIN2, ALDH18A1, ALDH1B1, ALG11, ALG2, ALPK2, ALPL, AMFR, AMIGO2, AMPD3, AMZ1, ANAPC13, ANGPTL1, ANKH, ANKRD1, ANKRD2,
ANKRD34A, ANKRD6, ANO10, ANO4, ANO6, ANXA5, ANXA6, AOPEP, AP1S3, APBB2, APLP1, APLP2, APMAP, ARF4, ARHGAP1, ARHGAP23, ARHGAP39, ARHGDIB, ARHGEF10L, ARHGEF17, ARHGEF25, ARHGEF28, ARHGEF4, ARHGEF9, ARL1,
ARL10, ARL4A, ARL8A, ARNT2, ARPC2, ARPC5, ARRDC4, ARSB, ARSJ, ARSK, ARV1, ASB2, ASIC1, ASPH, ATAD1, ATG101, ATOSB, ATOX1, ATP10D, ATP11B, ATP13A3, ATP1B3, ATP2A2, ATP2C1, ATP6AP1,
ATP6V0E1, ATP6V1D, ATP7B, ATXN10, AVEN, AVL9, B3GALNT2, B3GALT2, B3GALT6, B3GNT2, B4GALNT4, B4GALT2, B4GALT4, B4GALT5, B4GALT7, BAIAP2L1, BCAM, BCAT1, BCL2L2, BDNF, BLCAP, BMP6, BNIP3, BOK, BPGM,
BPNT2, BRSK1, BTBD1, BTBD3, BTN2A1, BTN2A2, BTN2A3P, BTRC, C1GALT1C1, C2CD2, C2CD3, CACNA2D1, CALD1, CALHM5, CALU, CAMK1D, CAMK2G, CAMKMT, CAND2, CAP1, CAP2, CAPZA2, CAV2, CBARP, CCDC107,
CCDC110, CCDC126, CCDC14, CCDC47, CCDC50, CCDC81, CCL2, CCL7, CCN2, CCND1, CCNE1, CCNQ, CCNYL1, CCNYL2, CCNYL3, CCPG1, CCZ1, CCZ1B, CD151, CD36, CD55, CD63, CD82, CD9, CDC34,
CDC42BPA, CDC42EP3, CDH13, CDH2, CDH6, CDK17, CDK6, CDK7, CDKN2A, CDR2, CEBPZOS, CELSR3, CEMIP, CEMIP2, CERCAM, CERS5, CERS6, CFH, CGREF1, CHCHD10, CHIC2, CHN1, CHPF, CHPF2, CHST12,
CHST7, CITED4, CKAP4, CLCN5, CLINT1, CLMP, CLPTM1L, CLTB, CMIP, CMPK1, CMTM4, CMTM6, CNEP1R1, CNIH1, CNN1, CNN2, CNN3, CNNM1, CNNM2, CNST, COBLL1, COG6, COL4A1, COL4A4, COL4A5,
COPB1, COQ10B, CORIN, COX14, COXFA4, CPD, CPEB2, CPEB4, CPNE7, CPPED1, CREB3, CRIM1, CSF1, CSRNP2, CSRP1, CTBS, CTNNAL1, CTSB, CTSZ, CUL4B, CUX1, CYB5R1, CYFIP2, CYP26B1, DAD1,
DAP, DAPK3, DCLK2, DCTD, DCTN5, DCUN1D3, DDA1, DDAH1, DEGS1, DENND3, DESI1, DESI2, DGKA, DGUOK, DHRS7, DHRS7B, DHX32, DKK3, DLG1, DMD, DMPK, DNAJB14, DNAJB4, DNAJB5, DNAJB9,
DNAJC10, DNAJC3, DNAJC5, DNAJC6, DOCK7, DPH3, DPH3P1, DPY19L3, DRAM1, DSP, DSTN, DTD2, DUSP4, DUSP5, DVL3, DYNC1LI2, DYNLT3, EDEM1, EDEM3, EFCAB14, EFEMP2, EFHD1, EFNB2, EGFL7, EGLN1,
EHBP1L1, EHD1, EIF2AK3, EIF4G3, EIF5A2, ELL2, ELOVL3, EMC10, EMC7, EMILIN1, EN1, ENAH, ENDOD1, ENTPD1, ENTPD5, ENTPD7, EOGT, EPAS1, EPB41L5, EPHA2, ERBB3, ERCC6, ERGIC1, ERGIC2, ERLEC1,
ERO1A, ERP44, ETV6, EVA1C, EVI5, EVI5L, EXOC6, EXT1, EXT2, EXTL1, EXTL2, EXTL3, F2RL2, F3, FADS3, FAM13B, FAM162A, FAM168B, FAM174A, FAM177A1, FAM199X, FAM3C, FAM43A, FANK1, FAP,
FAS, FAT1, FBLIM1, FBLN5, FBXW11, FBXW5, FERMT2, FEZ2, FGF1, FGF14, FGF2, FGFR1, FGFR2, FGL2, FHL2, FHOD3, FICD, FILIP1L, FKBP14, FKRP, FLT1, FMN2, FNDC3B, FNDC4, FNIP2,
FOXF1, FOXL2, FRY, FSCN2, FSTL3, FUCA1, FZD6, FZD7, FZD9, G3BP2, GABARAPL1, GABARAPL3, GABBR2, GALNT1, GALNT10, GALNT18, GALNT2, GALNT3, GALNT5, GALNT6, GAS6, GATA6, GBGT1, GBP1, GBP2,
GBP3, GCNT4, GDE1, GDF6, GDNF, GDPD5, GFM2, GFPT1, GJA1, GJA3, GLIPR1, GLIS2, GLRX, GLS, GNA11, GNG12, GNPTAB, GOLGA5, GOLM2, GOLT1B, GORASP2, GOSR2, GPC1, GPR107, GPR137B,
GPR155, GPR180, GPR39, GPRC5A, GPX8, GRAMD2B, GREM1, GRIA3, GSAP, GSK3B, GUK1, GYS1, H1-2, H2AC4, H2AC8, H2AJ, H2BC13, H2BC5, HACD1, HACD2, HAGH, HAS3, HCCS, HDDC2, HEATR5A,
HEBP1, HEG1, HHAT, HK2, HM13, HMOX2, HOMER1, HOXC10, HOXC11, HOXC8, HPS5, HPSE2, HSD11B1, HSD17B12, HSD17B6, HSPA2, HSPB1, HSPB3, HSPB7, HSPB8, HTR1B, HUNK, HYAL2, ICAM1, ICAM5,
IDH2, IDUA, IFIT1, IFIT1B, IFIT2, IGF2BP1, IGF2BP3, IGFBP3, IGFBP5, IGFBP7, IGIP, IL11, IL33, IMPA2, INA, INAFM2, INHBA, INMT, INPP5A, INPP5F, INPPL1, INSIG2, INTS13, IQCJ-SCHIP1, IRAG1,
ITCH, ITFG1, ITGA1, ITGA2, ITGA6, ITGAE, ITGB1, ITGB5, ITGBL1, ITPR1, ITPR2, ITSN1, IVD, IVNS1ABP, JAM2, JCAD, JKAMP, JPH2, KANK1, KCNC4, KCNK1, KCNK6, KCNN2, KCNT2, KCTD1,
KCTD15, KCTD16, KCTD20, KDELR2, KDELR3, KDM4B, KIAA0319L, KIAA1191, KIAA1217, KIAA1755, KIAA2013, KIF1C, KLC1, KLF5, KLHL18, KLHL35, KLHL42, KLHL5, KRT17, KRT18, KRT33A, KRT80, KRTAP1-1, KRTAP1-3, KRTAP1-4,
KRTAP1-5, LACC1, LACTB, LAMA1, LASP1, LDLRAP1, LEMD2, LEPROT, LEPROTL1, LGALS3BP, LGALSL, LGMN, LHX9, LIMCH1, LIMS1, LIMS2, LMAN1, LMBRD2, LMO7, LMOD1, LOX, LOXL2, LOXL4, LPGAT1, LPP,
LRCH2, LRP10, LRP12, LRP2BP, LRP5, LRPAP1, LRRC1, LRRC42, LRRC8D, LRRFIP2, LRRN3, LTBP1, LUM, LUZP1, LYN, MACF1, MACIR, MAFK, MAGED1, MAGI1, MAGT1, MALT1, MAMDC2, MAN1A2, MAN2A1,
MAN2A2, MAN2B2, MANEAL, MAP2K1, MAP3K1, MAP4K3, MAP6, MAP6D1, MAPK9, MARCKSL1, MAST2, MATCAP2, MBNL1, MBNL2, MCFD2, MCTP2, MEF2A, MEGF6, MELTF, MFAP2, MFAP3, MFAP3L, MFAP5, MFGE8, MFSD1,
MFSD12, MFSD2A, MGARP, MGAT1, MGAT5, MGP, MGRN1, MICAL2, MICALL1, MICOS10, MICOS10-NBL1, MIER2, MINDY2, MLXIP, MMP24, MOGS, MORC4, MORF4L2, MOSMO, MOXD1, MPZL1, MRAS, MRTFA, MSI2, MSRB3,
MTLN, MTPN, MXRA7, MYADM, MYL12A, MYL12B, MYL6, MYL9, MYLK, MYOCD, NACC2, NAGLU, NANS, NAT9, NAV3, NBDY, NBEAL1, NBL1, NCBP2, NCBP2L, NCOA3, NDEL1, NDUFA1, NDUFC1, NECAP1,
NECTIN2, NEDD9, NEK7, NEXN, NFASC, NFAT5, NFE2L3, NFYB, NGRN, NHSL2, NIPA1, NIPAL3, NIPSNAP3A, NIPSNAP3B, NLK, NLRP10, NLRX1, NMD3, NME4, NOG, NOMO1, NOMO2, NOMO3, NPAS1, NPC2,
NPDC1, NPTN, NR2F1, NR2F6, NR5A2, NRIP1, NRIP3, NRP2, NSF, NT5C2, NT5DC1, NTF3, NTN4, NUAK1, NUCB2, NUDT22, NUDT4, NUS1, NXPH3, OBSL1, OLR1, OPHN1, ORMDL3, OSTC, OSTM1,
OTULINL, OVCH2, OXTR, P2RX5, P3H2, P3H3, P3H4, P4HA1, P4HB, PACS1, PACSIN2, PALS1, PAPPA, PAPSS1, PARVA, PAWR, PCDHB13, PCDHB14, PCDHB2, PCDHB8, PCDHGA1, PCDHGA2, PCDHGA4, PCDHGB1, PCDHGB5,
PCED1B, PCNX1, PDCD1LG2, PDE1C, PDIA5, PDK1, PDLIM4, PDLIM5, PDLIM7, PDXDC1, PDXDC2P, PEA15, PEDS1, PEDS1-UBE2V1, PELI1, PELO, PERP, PEX13, PGAM1, PGAM4, PGAP4, PGAP6, PGK1, PGM1, PGRMC2,
PHC2, PHKA1, PHKB, PHLDB2, PHTF2, PICALM, PICK1, PIGP, PIK3C2A, PINK1, PIP5K1C, PITX1, PJA2, PKD2, PLA2G12A, PLAT, PLEKHA1, PLEKHA3, PLEKHA6, PLOD1, PLOD2, PLPP5, PLPPR2, PLS3, PLXNA3,
PLXNB3, PMEPA1, PNMA2, PNPT1, POC1B, POFUT2, POGLUT2, POLR3E, POMP, PON2, POPDC2, PPFIA4, PPFIBP2, PPM1H, PPME1, PPP1R12B, PPP1R13L, PPP1R16A, PPP1R3C, PPP1R3F, PPP2R2B, PPP2R5B, PRAG1, PRDX4, PRDX6,
PREB, PRICKLE1, PRKACB, PRKAG2, PRKCI, PRKD1, PRNP, PRPS1, PRSS23, PSD, PSD3, PSKH1, PSMA5, PTDSS1, PTP4A3, PTPN1, PTPRB, PTPRD, PTPRF, PTPRJ, PTPRK, PTS, PTTG1IP, PURA, PVR,
QPCTL, RAB15, RAB1A, RAB23, RAB5A, RAB6A, RAB6C, RAB6D, RAB9B, RAC3, RAD1, RAI14, RANBP2, RAP1B, RAP1BL, RAPH1, RARS2, RASA2, RASAL2, RASD2, RASGRP1, RASGRP3, RASSF3, RASSF7, RBM18,
RBM24, RBMS2, RBPMS, RCAN1, RCN1, RCN2, RDH10, RECK, REEP2, REEP3, REEP5, RELB, RESF1, RFLNB, RFTN1, RGL3, RGS3, RGS4, RGS5, RHOBTB3, RHOJ, RHPN2, RHPN2P1, RIC1, RIN2,
RIT1, RMDN3, RNASEH1, RNASET2, RND3, RNF11, RNF121, RNF141, RNF149, RNF215, RNF217, RNF41, RNF7, ROCK1, ROGDI, RPN1, RPS6KA6, RRAS2, RRM2B, RSU1, RTN4, RUNDC1, RUSC2, RWDD2A, RWDD4,
RYBP, RYK, S100A11, SACK1H, SAMD10, SAMD12, SAMD4A, SAMTOR, SARAF, SARM1, SATB2, SCAMP1, SCAMP5, SCARB2, SCARF2, SCG5, SCIN, SCN9A, SCO1, SCOC, SCYL1, SCYL2, SDC2, SDC4, SDF2,
SDF4, SEC23A, SEC24A, SEC61A1, SEC62, SECISBP2L, SEL1L3, SELENOF, SELENOS, SELENOT, SELENOW, SEMA3C, SENP2, SENP5, SEPTIN10, SEPTIN11, SEPTIN6, SEPTIN7, SERINC2, SERP1, SERPINE1, SERPINE2, SERTAD4, SETD3, SETD7,
SEZ6L2, SFRP1, SFRP4, SGCB, SGCD, SGMS2, SGPP1, SH3GL2, SH3GLB1, SH3RF1, SHANK2, SHB, SHISA4, SHROOM2, SHROOM3, SIL1, SINHCAF, SIPA1L1, SIRPA, SLC11A2, SLC12A4, SLC14A1, SLC15A3, SLC16A1, SLC16A2,
SLC16A3, SLC1A1, SLC20A2, SLC22A17, SLC25A20, SLC25A28, SLC25A4, SLC29A1, SLC2A1, SLC2A5, SLC30A5, SLC30A6, SLC30A7, SLC31A1, SLC35A2, SLC35A3, SLC35B3, SLC35D4, SLC35E1, SLC35F5, SLC35G1, SLC38A10, SLC38A11, SLC39A13, SLC39A14,
SLC39A4, SLC39A6, SLC39A9, SLC41A1, SLC44A2, SLC46A1, SLC4A3, SLC4A4, SLC51A, SLC71A1, SLC7A6, SLC9A7, SLFN12, SLFN12L, SLIT3, SLMAP, SMARCA1, SMARCD3, SMIM3, SMOC1, SMPD1, SMURF2, SNAPC3, SNRPN, SNURF,
SNX11, SNX19, SNX25, SOD3, SORBS1, SORT1, SOWAHC, SPAG4, SPATA2L, SPCS3, SPECC1, SPOCD1, SPOPL, SPRED1, SPRED3, SPRY1, SPTY2D1, SRF, SRP19, SRPRB, SRPX2, SSH1, SSR1, SSR3, SSTR1,
ST3GAL1, ST3GAL5, ST6GAL1, ST6GALNAC5, STARD13, STARD3NL, STAU2, STC1, STK26, STK38L, STK39, STX12, STX6, SUCO, SUGCT, SULF1, SUSD5, SVIL, SYDE2, SYNC, SYNGR1, SYNGR2, SYNPO, SYNPO2, SYPL2,
SYT1, TAF13, TAGLN, TANGO2, TBC1D8B, TCEAL1, TCEAL3, TCEAL5, TCF21, TDG, TEAD3, TEKTIP1, TERF2IP, TESK1, TEX2, TFG, TFRC, TGDS, TGFB1I1, TGFBR1, TGM2, TGOLN2, THBS1, THSD4, THUMPD2,
THY1, TIMP1, TIMP2, TIMP3, TINAGL1, TLE5, TLR4, TM2D1, TM2D2, TM7SF3, TM9SF3, TMCO1, TMED10, TMED2, TMED3, TMED4, TMED5, TMED7, TMED7-TICAM2, TMED9, TMEM132A, TMEM134, TMEM165, TMEM167A, TMEM171,
TMEM181, TMEM184B, TMEM245, TMEM248, TMEM25, TMEM255B, TMEM259, TMEM263, TMEM39A, TMEM41A, TMEM45A, TMEM47, TMEM59L, TMEM87A, TMEM87B, TMEM9B, TMOD1, TMTC2, TMTC3, TNFAIP1, TNFRSF10A, TNFRSF10B, TNFRSF10C, TNFRSF10D, TNFRSF11B,
TNFRSF12A, TNFSF18, TNFSF4, TNIK, TNS1, TOM1L2, TOMM7, TOR1A, TOR1AIP2, TOR1B, TOR4A, TPD52L1, TPM1, TPM2, TPST2, TRAF4, TRAF5, TRAK1, TRAPPC1, TRAPPC2, TRIM32, TRIM35, TRIM61, TRIT1, TRPM4,
TSC22D1, TSLIG3A, TSPAN1, TSPAN13, TSPAN2, TSPAN6, TSPAN9, TSPO, TST, TSTD2, TTC13, TTLL7, TTYH3, TUSC2, TUT7, TVP23B, TVP23C, TVP23C-CDRT4, TWSG1, TXNDC12, TXNDC15, TXNRD1, UBAC2, UBE2J1, UBE2Q1,
UBE2W, UBL3, UBR1, UCHL1, UFM1, UGGT2, UGP2, USO1, USP15, USP44, USP53, UXS1, VAMP3, VASP, VCL, VEGFC, VEPH1, VKORC1L1, VMA21, VOPP1, VPS37A, VSTM2L, VTN, WASF3, WDFY1,
WDR1, WDR41, WDR44, WDR45B, WDR47, WFDC1, WFS1, WNT5A, WNT5B, WSB1, WTIP, WWC2, XPR1, XXYLT1, XYLT2, YAP1, YEATS2, YIF1A, YIPF2, YIPF5, YIPF6, YKT6, YTHDF3, ZBTB18, ZDHHC5,
ZDHHC9, ZFAND5, ZFHX2, ZFR, ZMAT3, ZMYM6, ZNF124, ZNF136, ZNF219, ZNF266, ZNF365, ZNF561, ZNF562, ZNF597, ZNF622, ZNF654, ZNF670, ZNF703, ZNF804A, ZNRF1, ZSWIM4, ZYX
